Pax5 (paired box 5) (part 2 of 4)
Mus musculus, TFLink, small- and large-scale evidence

Targets, continued:
Ppwd1, Eqtn, Zkscan8, Ctdspl, Traf3ip3, Cacfd1, Tnfrsf11a, Slc35e3, Wnt10a, Akap13, Slc35b1, Anxa3, Os9, Cib2, Dffb, Slc39a7, Fcrl6, Ly6h, Slc35d2, Etfrf1, Unc45a, Oas1b, Riok2, D930020B18Rik, Il4ra,
Bace1, Armc9, Crabp2, Dvl3, Lrrc8c, Vbp1, Fam124b, Hcst, Elavl2, Aacs, Dcaf15, Pde5a, Zmym3, Polr3e, Crtc2, Rbks, Stard13, Rhoq, Ankrd9, Ppp1r12c, Rbms2, Tmem62, Smok2a, Ebf2, Adrb3,
Il1rap, Dr1, Dnajc6, Rab29, Spdye4b, Mtnap1, Pgm2, Rd3l, Oprm1, Plpp2, Zfp26, AI987944, Etfa, Mocs2, Lamtor3, Pccb, Trappc12, Atp2a2, Ppp4c, Nrm, Vezt, Rnaseh2a, Slx1b, Ccni, Dap,
Ptdss2, Bcl2l15, Dazap1, Slc29a3, Rnf138, Zfp13, Endog, Man2c1, Arhgap29, Zfp871, Eef1akmt3, Spaca6, Grk2, Mga, Slx4, Snx31, Jchain, Mcm2, Gm16253, Thsd4, Nkiras1, Per2, Smc5, Lrrc42, Trim47,
Snai3, Cenpn, Phpt1, Rexo5, Sfxn4, Stau2, Ralgps2, Pebp1, 4930404H24Rik, Ntmt1, Pom121l2, Kat7, Fahd1, Fbxo21, Rassf2, Zfp652, Rffl, Emc8, Rpl10a, Neurl1a, Prkra, Zfp691, Zfp87, Sprr2f, Vma21,
H2bc18, Frmpd4, Prag1, Mtpn, Or1e34, Rnf181, Dph7, Rttn, Pkn2, Rbm26, Fam221a, Glb1, Zfp692, Prim2, C1ql1, Rab5b, Pam16, Plekho1, Dennd11, Adamts8, Manea, Rcbtb2, Fbxo47, Rreb1, Fcf1,
Pet100, Zbtb46, Tmub1, Atp6v0d1, Ddr1, Fam171b, Smad6, Prl3d2, Usb1, 4930447C04Rik, Tnfrsf12a, Crkl, Taf1b, Cyrib, Rhog, Mapk13, Trgv6, Zap70, Dlgap4, Nol4l, Elapor2, Rab3a, Prpsap1, Bloc1s3, Ckm,
Ufl1, Cetn3, Rps26, Mier2, Zdhhc21, B3galnt2, Zfp874a, Xrcc5, Prr33, Ifit1, Smim35, Csf2rb, Cklf, Ankrd54, Mindy3, D2hgdh, Prdm1, Itm2b, Banf1, Trafd1, Elp6, Zp1, Enkur, Pik3r4, Rnf157,
Egln3, Calb2, Col1a1, Haus8, Tomm70a, Exoc3l, Gcat, Dtx4, Fam117a, Mphosph6, Gm42543, Cabp2, Eif5a, Dctn2, Klc1, Bola2, Anapc11, Zbtb48, Creb3l2, Map4k2, Arpp21, Irgq, Rangap1, Sars2, Fam120c,
Ppp1r9a, Gpatch3, Ric8b, Sp110, Uba5, Fa2h, Psma5, Lactb2, Cisd3, Itgal, Rerg, Atp2a3, Mtch2, Gng10, Cybc1, Utp11, Ppp1r37, Lpar1, Slbp, Ikzf3, Zfp128, Pmpcb, Pxk, E2f4, Nfic,
Pcna, Bud23, Csf2ra, Ybey, Nkapl, Cops9, Tmem234, Tpp2, Mzb1, Trav13d-4, Gnpda1, Gm9958, Boll, Mvb12b, Uqcrc2, Bbip1, Fcsk, Palm, Hnrnpa0, Tmem86a, Cnksr3, Dlx6, Zrsr2-ps1, Trmt5, Kdm2b,
Endou, Plin5, Pcolce2, Pla2g2f, Hey2, Ppox, Zmynd12, Hipk2, Lrrc45, Synrg, Igkv10-96, 2700049A03Rik, Mrpl43, Cdkal1, Got2, Zfp764, Slc16a3, Slamf7, Nfyb, Ralgps1, Ccdc73, Polr2j, Gck, Ogg1, Acbd3,
Mak, Fbxo2, Socs6, Trak2, Idi1, Cmtr1, Gnao1, Rtn3, Lrrc27, Stx17, Hoxc5, Ube3b, Oacyl, Eif2b4, Cdc42ep4, St6galnac2, Spg11, Sanbr, Khnyn, Hdac7, Xylt2, Depdc1b, Arfgap2, Mmp14, Trmt44,
Habp4, Psmd9, Mapk8ip2, Sod2, Rpl37, Rpp25l, Phb1, Fyb1, Nkain1, Dnhd1, P2rx1, Rwdd3, St6galnac3, Rnf128, Slfn3, L3mbtl3, Ddias, Spsb3, Itgb6, Kcns1, Vat1l, Plag1, Zfp944, Aamp, Tmem167b,
Ing1, Ifi213, Tnfrsf19, Hormad2, Spon2, Pld2, Mapda, Iffo2, Nicol1, Rbm5, Ptger4, Pgam5, Bola1, Mcoln1, Klhl36, Atxn7, Vasp, Ap1m1, Art5, Pcca, Rpl30, Mtor, Tecr, Tpgs2, Rcc2,
Lrmda, Gm21981, Ttc19, Lcn6, Dnm1l, Pigp, Wbp2nl, Nsmce3, Pde9a, Wwox, Mrpl20, Vti1a, Chtop, Ccar1, Setd1a, Fam161b, Ube2l3, Ptbp1, Akr1b1, Dclre1c, Zgrf1, Kifbp, Klhl17, Dusp18, Calcrl,
Morn3, Slc39a1, Apobec3, Trnau1ap, Caml, Shfl, Cramp1, Igkv4-86, Laptm5, Golm2, Tcf12, Myo5a, Med30, Psmc4, Fstl1, Aire, Stoml1, Fanca, Lrrc61, Dock10, Espn, Rufy3, Calu, Ccdc112, Fbxo7,
Lsm10, Mrpl53, Odf2l, Chsy1, Prr14l, Nap1l1, Strip1, Prkcq, Rps20, Vsir, Fam199x, Stn1, Tmem221, Txlng, Csrnp2, Ndufaf7, 2210016L21Rik, Cacna1b, Rlim, Arhgef39, Naa12, Pclaf, Tapbp, Uchl1, Rdh10,
Spag1, Fhl2, Gskip, Tmem161a, Zfp455, Tanc1, Ist1, Sipa1, Trpc3, Gbp9, Ptpn6, Odad4, Tfap2c, Fli1, Rnaset2b, Ppp1r13l, Egr4, Bloc1s2, Rbm33, Zc3hav1, Nfe2l1, Tap1, Osbpl2, Rnf25, Zfp707,
Gatm, Synj1, Zfp143, Rtcb, Anln, Rbm15b, Rgs8, Gtf2f2, Yars1, St3gal3, Chst8, Calml3, Pvr, Nup210l, Lhfpl6, Smim17, Rnf122, Zfp874b, Atp2b1, Ptov1, Fhl4, Ctc1, Elf4, Rasgrp3, Jpt2,
Nin, Gne, Thoc2l, Plpbp, Cdc34, Nprl3, Pik3r3, Zfp82, Mtmr12, Myo1d, Iqgap3, Mettl3, Cmtm7, Obi1, Hook3, Mdh1b, Rarres2, Thap7, Plekhj1, Adgra2, Bcat1, Tra2b, Trav13-4-dv7, Galk1, Zswim1,
Large2, Naxd, Inpp4b, Dph3, Dhx34, Pck2, Sec61b, Cfl1, Mrps6, Trbv3, Abhd17c, Tmem179b, Pcyox1, Actb, Igkv7-33, Zfp65, Mc5r, Sarnp, Lgmn, Ap2m1, Kdelr2, Slc25a33, Pofut1, Pde4dip, Gng2,
Mrpl3, Vwa2, Pgp, Prmt2, Ppp1r15a, Lsm5, Cript, Med27, Gpsm2, Itgbl1, Ttyh1, Fam124a, Slk, Wdr62, Ogdhl, Taf5l, Cdh17, Brat1, Prkce, Hycc2, Dhodh, Med25, Sec11c, Kcnc1, Erich1,
Fbxo5, Gorasp1, Tmub2, Amacr, Copg1, Ccdc43, Igkv5-45, Rnf207, Serhl, Mrps2, Gsn, Sema4g, Taf10, Map7d1, Astl, Agps, Eipr1, Agap3, Cdk1, Def8, Sclt1, Sh3glb1, A430033K04Rik, Tomm5, Mapkap1,
Asic3, Klf8, Stap2, Dnah8, Kansl3, Cyren, Gan, Chd5, Brk1, Trav8n-2, Dbt, Lpxn, Mt3, Arhgef11, Ift43, Wdr74, Rapgefl1, Rab5a, Ppp1r3e, Trp53rka, Ddx3x, Wdr55, Plaa, Cog5, Zfp867,
Psmb3, Zkscan4, Nup58, Zdhhc15, Trappc1, Ero1a, Cdk5r1, Gnat2, Fam216a, Sv2a, Cbx5, Zhx2, Stoml2, Zdhhc3, Nifk, Sap25, Pianp, Tdg, Pars2, Kctd7, Rad51ap1, Nfxl1, Htr1b, Polr1g, Dazap2,
Nbn, Fbxw8, Igkv10-95, Mcm8, Zbtb35, Nop10, Pmp22, Ube2l6, Ndufs1, Bysl, Kcnk10, Appl1, Zfp119b, Rtca, Kif3a, Haus7, Akr7a5, Ikzf4, Psmb9, Cpne4, Mrpl10, Poldip3, Eef1akmt1, Gphr, Fastkd1,
Ell, Eif4b, Gdap2, Tubgcp6, Snx16, 2310057M21Rik, Tube1, Fgr, Ttll4, Ccl7, Ankrd28, Usp1, Arl4d, Phlpp2, Lcmt2, Tcirg1, Rnaseh1, B4gat1, Ctla2b, Ica1, Ntpcr, Parp6, Gstp1, Snhg16, Gadd45b,
Utp4, Slc23a1, Igh, Zfyve16, Pex1, Gm37988, Pigx, Camk2b, Spcs1, Tbc1d16, Ptges2, Wdr5b, Wdr89, Bard1, Card11, Ydjc, Eif4a3, Gm10722, Grhl2, Txnrd1, Rae1, Ikbip, Casp9, Mtmr4, Pcgf1,
Mnt, Vim, Calr, Ccar2, Arl6ip4, 1700010I14Rik, Exoc3, Ssb, Arhgap18, Tbc1d22a, 2610008E11Rik, Nr1d2, Mki67, Map1lc3b, Slc6a8, Cast, Etv4, Trgv7, Blnk, Stk3, Scn3a, Eef1a1, Fam174a, Gna15, Pde12,
Tlr6, Zfp91, Abtb1, Nsmce4a, Senp3, Zkscan3, Rita1, Cars2, Otud1, Rps19bp1, Cnot12, Hgh1, Coq5, Dhx8, Ticam1, Glyr1, Col27a1, Lonrf2, Sike1, Jak1, Angptl4, Pikfyve, Uprt, Smarcb1, Brpf1,
Stim1, Pltp, Ebna1bp2, Telo2, Slc25a17, Card10, Coro2b, Fgd1, Bmp2k, Tgtp2, Gm43738, Tcp11l1, Slc30a1, Tfam, Map7, Egr1, Gm28044, Fxr2, Mcoln2, Lrrc23, Slc9a5, Chst14, Fam169b, Slc8a2, Cdkn2b,
Tex44, Rps6ka2, Nob1, Tef, Mybpc2, Cd96, Pms2, Wbp2, Zfp276, Sh3bp4, Polr1b, Kcnn1, Tbc1d10c, Bloc1s4, Ecpas, Pak6, Atp13a3, Osbp2, Arhgef9, Zfp619, Bag6, 1700001O22Rik, Dusp14, Rps8, Gna13,
Ppif, Man2b2, Ints4, Eva1b, Emc1, Enc1, Ggps1, Pink1, Atp11c, Itpa, Cfap57, Gstm4, Nsmaf, Ndufb8, Nutf2, Meis2, Arl14ep, Fam168b, Ube2f, Slc17a5, Xiap, Mrpl11, Syvn1, Chchd2l2, Zfp273,
Syt14, Muc13, Pja1, Cds2, Blk, Crispld2, Khk, Gng13, Runx2, Ppan, Kif24, Fbn1, Oxr1, Dnajc8, Ythdf2, AW146154, Optn, Iffo1, Slc22a17, Mid2, Capza1, Pbdc1, Ppp1r15b, Ccdc138, Esrrb,
Nfe2l3, Nr2c1, Eef1akmt2, Il17rd, Slx4ip, Ddx55, Tinf2, Dram1, Kyat3, Cfap74, Gstt4, Troap, Rsrc2, Mysm1, Gpc5, Il1r1, Bad, Timm13, Ankrd42, Zmym6, Anxa4, Tmem131l, Shank3, Ift74, Prelid1,
Scrib, Ankrd1, Kif16b, Dhx38, Cltb, Abhd2, Zfp398, Stard7, Nbdy, Slitrk1, Tgfb1i1, Zc3h4, Inhca, Rab36, Tiam2, Ublcp1, Coa4, Maf1, Map1a, Rpl31, Dhx35, Lpcat1, Creld2, Jag2, Pfn1,
Lmf2, Chd4, Lrch4, Gpr132, Prdx5, Znfx1, Marveld3, Man2b1, Pitpna, Uhrf1, Ndufs6, Rab32, Klk4, Prdx4, Rpain, 4933408J17Rik, Map1lc3a, Ccdc171, Zfp850, Triobp, Arl4a, Camk1g, Rps15, Epb41l4b, Zfp771,
Polr3c, Pias1, Ahdc1, Dcaf4, Ankrd13b, Gpd2, Klhdc3, Dnmt3b, Cdk14, Slc41a1, Usp24, Zfp36l2, Ubap2, Pkdrej, Dcaf11, Nek7, Ss18l1, Rnf183, Efhd2, Actn2, Pcgf3, Gp5, Ccdc174, Slc17a9, Txn1,
Trim69, Wdr77, Ube2v1, Cactin, Zfp408, Pgap1, Actr10, Mettl6, Idh3a, Batf, Pibf1, Cecr2, Clca4b, Phf11, Arl6, Acbd4, Tmem33, Capza2, Gpatch1, Herc6, Tom1, Slc44a3, Il17re, Gas7, H2-T23,
Mea1, Ralgapb, Naip6, Lcorl, Zscan25, Nudt16, Rfk, Rab44, Gclc, Cd34, Myo15b, Hps5, Cdk2ap2, Eif4g2, Cert1, Gnaq, Jade3, Dnaaf5, Cd52, Cog6, Mpv17l2, Gabrg3, Zfp568, Rufy1, Nipsnap2,
Tram2, Tmc8, Brd2, Chrng, Mef2b, Icam1, Atg4a, Dach2, Tango6, Skap1, Zup1, Unc5a, Coq7, Flrt2, Tk1, Ube2e2, Gldc, Mid1, Isg20, Gna11, St3gal5, Snx30, Mrpl18, Cbr1, Tmco1,
Nom1, Otud4, Atad3a, Wdr3, Fggy, Arhgef16, Lmnb1, Pex13, Cyp4f16, Zfp286, P3h1, Pttg1, AA986860, Trnt1, Npcd, Mtln, Ppm1g, Arl6ip5, Trpt1, Scnm1, Ndufa10, Pld6, Acly, Mbip, Macir,
Brwd3, Thnsl1, Cdc73, Stxbp5, Mrpl55, Pbxip1, Zfp367, Exoc5, Zbtb44, Ppp1r16a, Myom1, Sec14l5, Znhit6, Parp10, Serinc3, Mmd, Rpl11, Capn7, Gnl1, Kcnt1, Ehd4, Zbp1, Slc35f3, Rfc1, C730034F03Rik,
Slc25a29, Fgd3, Zbtb17, Prl3d1, Onecut2, Ddx18, Trappc5, Hspbap1, Ptgr2, Fanci, Eif2s3x, Zfp60, Gucd1, Rubcnl, Tex22, Rbp7, Stxbp2, Xpo6, Tab1, Katnbl1, Crim1, Saxo2, Tm2d2, Homer1, Atp5f1e,
Kat14, Gsto2, Rps24, BC051142, Sgcb, Nmrk1, Abcc10, Tmem43, Tma7, Nthl1, Mindy2, Cdc14b, Ggnbp2, Ube2o, Herpud2, Rev1, Cbfa2t3, Fbxl12, Brix1, Usp25, H2-Eb2, Atp6v1f, Slc10a7, Stam2, Eml1,
Tet3, Tor1b, A330017A19Rik, 4933430I17Rik, Slc49a4, Amer1, Arhgap39, Slc25a3, Pcdh19, Zfp598, Ly6e, H2az1, Alg11, Fis1, Cul9, Gyg1, Mlf1, Pqbp1, Chaf1a, Xrcc1, Pwwp2a, Pcsk4, Ppib, Mterf2, Rps3,
Mrpl57, Pgm1, Sema3f, Lrsam1, Pdrg1, Tdrd9, Polq, Ephb2, Sepsecs, Tatdn2, Esco1, Svbp, Zc3h12a, Cdk10, Mastl, Dpy30, Rad51c, Gspt2, Cisd1, Trmo, Arfip2, Carf, Cenatac, Cabp1, Siglecg,
Catsperg1, Gata5, Cops4, Csnk1g1, Sv2b, Mitd1, Eif3m, Elp2, Vhl, Slc25a35, Gripap1, Socs5, Fbxo6, Klc4, Herpud1, Mettl23, Tmem229b, Adss1, Rufy4, Pfdn4, Mfn1, Slc2a1, Srpk2, Knstrn, Steap3,
Ago1, Marveld2, Sppl2b, Nif3l1, Acadm, Sack1d, Rhd, Snx6, Slc48a1, Capn10, Osbpl11, Gaa, Dnai3, Pdap1, Ctnnal1, Ss18, Gimap5, Scpep1, Dctn6, Casc3, Bcap29, Cd55, Atp6v1g3, Syngr1, Pold2,
Brd8, Uba2, Ppip5k1, Tspyl3, Huwe1, Rnf146, Hspa1a, Nrn1l, Fbln5, Acp3, Cant1, Hoxa9, Grsf1, Ttc7b, Sdc1, Igkv6-17, Gm5464, Supt6, Gm5431, Mgll, Lca5l, Nbeal1, Hmbox1, Sigmar1, Ftdc2,
Mob4, Sema7a, Gnptg, Spry2, Gins1, Tnfrsf9, Lysmd3, Arhgap19, Pgm2l1, Zfp763, Esyt2, Spata20, Lrba, Eif3a, Akap1, Trappc3l, Akap7, Abracl, Eif4e2, Crem, Rad9b, Jarid2, Kcnk15, Per3, Fdft1,
Otulinl, Arpc1a, Ube3c, Ghr, Rere, Celf5, Eid1, Zfp583, Rnf19b, Tceanc, Lpcat3, Dok2, Tnfsf18, Lgals9, Arhgap15, Znrf1, L1cam, Rtl6, Stum, Pi4k2a, Or2w3b, Dusp10, Mthfr, Tmsb4x, Aak1,
Raf1, Pabir1, Spout1, Igsf9b, Itih5, Bscl2, Glp1r, Runx3, Srp9, Atg14, Otud3, Tfe3, Adamts17, Prss57, Chfr, Txndc12, Cblb, Zfp521, Gin1, Srf, Enpp1, Tmem59l, Calhm6, Septin7, Spmap2,
Zbtb24, Tor2a, Pcdhgb5, Strap, Neurod4, Rad52, Lhpp, Plac8, H4c1, Ccdc152, Cep170b, Tmem106c, Ca7, Slc36a1, Alms1, Ctse, Umps, Gatad2a, Pik3r5, Atad2b, Adamts3, Cabin1, Rundc3b, Fut10, Zfp93,
Septin2, Prkrip1, Mrps27, Rab3gap1, Hspbp1, Uqcrc1, Ly75, Ankle1, Vipr2, Slc9a7, Cep126, Kif13b, Gm10643, Col8a2, Cfap251, Btaf1, Gm28778, Lrfn1, Rce1, Abca17, 2010109A12Rik, Hmbs, Snx2, Rpf2, Hdac6,
Chchd5, Siah1a, Clec12a, Srsf10, Rfx7, Rcan3, Ntf5, Clcnka, Smarcd2, Adck5, Socs3, Zfp219, Prf1, Trex1, Bckdha, Plxnd1, Cntln, Baz1a, Coil, Vcl, Shpk, Pclo, Ndufaf6, Parp14, Ppcdc,
Zfp608, Slc72a1, Trbv1, Coq3, Btbd8, Noazfp, Atp5pb, Ipp, Kif2a, Dnaja1, Mrpl34, Rcc1, Yy1, Aldh2, Lmbr1l, Vps13d, Tlk1, Slc68a1, Ntn3, Lipi, Smc1a, Ddx17, Fbxl4, Zwilch, Plxnc1,
Lca5, Snapc1, Fbxo31, B2m, Dmac2l, Ssc4d, Adprh, Dlk1, Unc5cl, Nsdhl, Mul1, Urgcp, Slc25a19, Nucks1, Phactr1, Echs1, Hlf, Smpd5, Lair1, Rnf115, Rgs10, Eogt, Harbi1, Arhgap42, Tbccd1,
Zfp281, Map3k15, Tmem245, Cep68, Taf4b, Sbno1, Aimp2, Mrps11, Zfp182, Bsg, Irag1, Ltbp4, Cul4b, Pim2, Mcfd2, Cep63, Tmem126a, Taf7, Wbp4, Ralb, Ppp2r2c, Gm10300, Mpzl3, Strbp, Gmeb1,
Mtrex, Magi1, Fam219a, Pidd1, Alkbh7, Zfyve28, Kif26a, Lias, Trp53i13, Atf6b, Pla2g5, Tm9sf4, Fkbp11, Eny2, Slc2a6, Tpcn1, Nme6, Rtkn, Nol9, Lactb, Tmt1a, Kifc5b, Eno4, Ddx49, Glipr1,
Gm7008, Lrig3, Gm19684, Arl5a, Them4, Psmd12, Spata13, Bbx, Dhrs4, Irs2, Saraf, H2az2, Atp1b1, Fgd6, Arhgef7, Prrc1, Supt20, Bbs9, Maml3, Grep1, Kansl1l, Asap1, Stag2, Snrpb2, Shq1,
Pomp, Cyc1, Vipr1, Pms1, Clu, Mrps17, Fam78a, Dbp, Snapc4, Snx8, Swt1, Mkrn2, Ticam2, Pkib, Tulp2, Zcwpw1, Lsm11, Atg101, Mfsd1, Mfap1b, Wdr75, Ercc3, Bub1b, Eftud2, Erln,
Padi6, Tmem54, Dnmbp, Snapc5, Pld3, Tcerg1l, Nol7, Pcdhgb2, Cmas, Gmppb, Ctnnbl1, Fgf1, Tmem91, Exoc2, Mob1a, Cep95, Abca7, Arhgap25, Cirsr, Clp1, Gnpat, Anxa7, Pdcd4, Tlr11, Alcam,
Babam2, Gm21886, Ube2i, Tasl2, Fcrla, Wdr19, Tmed5, Rpl5, Kif18b, Actr3b, Slc38a2, Nr2e1, Rnf169, Rnpepl1, Enpp5, Rpl24, Airim, Gba2, Rab5c, Tpm1, Msi1, Sumo1, Dync1i2, Uqcr11, Gstk1,
Cyp2c70, Khdc4, Enho, Igfbp3, Garin1a, Acaca, Tbp, Sub1, Ankzf1, Wbp1, Ndufs8, Heyl, Rab25, Xab2, Nradd, Atp5mc2, Sp3, Atp13a2, Ptpn11, Wars2, Fank1, Vcf1, Phip, Pkp3, Aqp7,
Tdrd7, Npm3, Wdsub1, Snrpd2, Fermt3, Ppil4, Tob2, Spns1, Zfp747, Tmem271rt, Anapc5, Ap3s1, Zcchc4, Smarcd3, Ccdc86, Trit1, Mpc2, Pdzd11, Trbj1-6, Ankrd69, Ccna2, Dhx57, Epc1, Pold1, Arl13b,
Nfrkb, Gmcl1, Tbc1d2b, Ighv2-7, 4930558K02Rik, Mrpl40, Chchd2, Ackr2, Rbm39, Igsf9, Rbfox3, Tmem222, Traf7, Ahcyl1, Nde1, Golgb1, Kdm4a, Hdhd5, Kbtbd7, Leo1, Cs, Zfp712, Hipk4, Clock, Vegfc,
Spred2, Ola1, Zfp947, Nova2, Zic4, Acbd7, Spc24, Rab3ip, Nedd8, Rpl22, Tc2n, Map2, Adck1, Mxd4, Ilrun, Irgm1, Mpnd, Plekhg2, Rc3h2, Mrps18b, Katnal1, Kit, Ccdc158, Ddx27, Lix1l,
Ncor2, Wfdc10, Rnf14, H2ac4, Rpl7l1, Pycr3, Vars1, Cd84, Kif15, Tmem70, Pex7, D16Ertd472e, Senp5, Slc30a6, Kcnk13, Marchf4, Hipk3, Msto1, Emc4, Snx11, Naprt, Tbc1d12, Zkscan6, Tmem19, Cxcr3,
Trgj2, Tmem128, Vegfb, Gm17349, Gba1, Ptprr, Mrpl38, Kif18a, Btrc, Avl9, Cyp2j6, Tox4, Trappc14, Plekhf1, Cep131, Pogz, Prdm6, Map2k4, S100pbp, Psmd14, Cd200r1, Nrros, Cldn9, Ubald1, Scamp5,
Sdf4, Dnajb12, Osbpl7, Tfip11, Ripply3, Rbak, Cr2, Men1, Nmb, Sbf1, Nop16, Cog4, Tnk2, Spire2, Sirt2, Armcx4, Ccdc15, Syt3, Cyb561d1, Txnl4b, H2bc12, Ubl7, Fhad1, Pfpl, Derl3,
Mcrip2, Papss1, Zswim2, Hs3st1, Dlg3, Lars2, Mxra7, Srsf1, Daam1, Pik3r2, Sertad3, Nod1, Cnpy2, Ufd1, Opa1, Btbd6, Alg14, Lrrcc1, Slc2a4, Vdac1, Naa10, Herc2, Tmem176a, Camk2n1, Terf2,
Pla2g7, Ppfibp2, Bms1, Nudt13, Wnt11, Or8g2b, Ptcd1, Hspa4, Tapbpl, Crebzf, Gp1ba, Sgta, Actr5, Fbf1, Nudt7, Nmi, Cdk5rap1, Ophn1, Sqle, Zfp961, Wfdc21, Alpl, Pole3, Abhd11, Zfp30,
Srp14, Fhdc1, Cntrl, Anxa11, Nrg4, Morf4l2, Vkorc1, Ufsp1, Aldoc, Hes1, Apbb1, Atp6v0e, Exoc1, Ccdc102a, Kpna4, Msh2, Ablim2, Ccdc88b, Crbn, Cc2d1a, Mettl22, Cdyl, Mxi1, Gpam, Reps1,
Efcab14, Cybrd1, Pkmyt1, Slain2, Amn1, Sirt7, Avpr2, Nosip, Myl12b, Mrpl33, Tut1, Mrpl41, Ndufb6, Cimip2c, Pnpt1, Slc25a44, Ddi2, Uqcc2, S100a6, Trim25, Ppp1cb, Zfp90, Bacc1, Atp5f1b, Sema3g,
Cacybp, Tmem123, Begain, Prorp, Zic5, Aif1l, Mtnd2, Pex5, Hykk, Scly, Bet1, Erh, Mesd, Zng1, Cryba4, Prune1, Srsf6, Cetn4, Gm28036, Rps25, Qki, Ca13, Tbl1xr1, Trdmt1, Coa8,
Ssr4, Gm28041, Clcc1, Oma1, Fbxo46, Prr3, Vcan, Zmiz2, Ptges3, Tacc2, Flot1, Pttg1ip, Flvcr1, Paip2, Kxd1, Mcub, Ptbp2, Zfp68, Lztfl1, Sgca, Kif3b, Nemp1, Gzf1, Brip1, Bax,
Asb6, Gfpt2, Klhl15, Abraxas1, Vps72, Ltv1, Nucleolin, Slc25a14, Tmed3, Slmap, Fam219b, Cntn4, Ttc24, Gdi2, Tmem11, Ptk2b, Timeless, Slc7a6, Mrps18a, Gprc5a, Ifit2, Myl4, Abcd3, Tmsb10, C2cd3,
Gm42688, Bhlhb9, Fancf, Ndufa6, Gm11175, Mycbp2, Pkd1, Elavl1, Pla2g12a, Zc3h10, Ildr1, Cimap3, Zfp879, Il12rb2, Glo1, Zfp663, Smad4, Alg12, Ppm1l, Abhd17a, Prickle2, Zbtb5, Strada, Nsa2, Psmc1,
F2r, Chuk, 2610021A01Rik, Rps19, Relb, Phax, Cabcoco1, Herc1, Pstk, Setx, Hepacam2, Slamf1, Rsl24d1, Rnf6, Rnft1, Slc43a3, Gde1, Marchf7, Mobp, Pes1, Crmp1, Xxylt1, Dnajc25, Tead2, Zfp810,
Dctd, Vps9d1, Ndufaf2, Slc10a4, Tnrc6c, Arl2bp, Arpin, Wdr35, Timm21, Bcap31, Pgghg, Med22, Rad51, Inka1, Gm5113, Fahd2a, Nusap1, Lemd3, Celf3, Camkmt, Pde4d, Chrna2, Ntaq1, Atp5f1a, Nrp2,
Cfap221, Apbb2, Ddx21, Zfp653, Lnx2, Pgm3, Kcne1, Atp6ap2, Psme4, Rps4x, Hmgcr, Tssc4, Cnot2, Rnf227, Fus, Jpt1, Prkd2, Ccdc47, Atp1a1, Cbx8, Dhdds, Vangl1, Ccdc85b, Adprhl1, Sh3bgrl3,
Cbln3, Ndufs3, Plekha2, Ahnak2, Kyat1, Ubp1, Fmn1, Nme5, Fmc1, Fam3c, Tmem71, Nmu, Cisd2, Ell3, Zfp865, Ubxn1, Nrf1, Pcbp4, Zfp229, Rptor, Gm9903, Atp1a3, Gkap1, Xaf1, S100a3,
Nme1, Iqcb1, Dip2a, Mlh1, Adcy2, Fcgr1, Rhbdd2, Ppargc1b, Tor1aip1, Txnip, Arap2, Acads, Taz, Lmln, Czib, Zfp935, Tnks, Ppil6, Abca5, Pcdhgb6, Mrpl50, Gbe1, Gm20532, Gpc2, Srsf9,
Azi2, Pgpep1, Rab34, Grk6, Mrgprd, Igkv8-21, E2f2, Mc4r, Trim28, Ppp5c, Kpna6, Mvk, Rtl8c, Zfand3, Vezf1, Ccna1, Rock1, Igkv3-12, Emc7, Cbfa2t2, Plk2, Rbbp5, Zfp1008, Tmx1, Eef2kmt,
Maged1, Tmem120a, Pabpn1, Dnajc22, Jrkl, Eya3, Ppa2, Cops6, Rbms3, Scn2b, Serbp1, Cdc27, Eif4ebp2, Madcam1, Ccnj, Ttc34, Scand1, B230307C23Rik, Trmt1, Nrep, Pigw, Clec4a1, A730061H03Rik, Acsf2, Vps37b,
Ngly1, Tox, Psma7, Rpl13a, Acsbg2, Rbm22, Srrm3, Themis2, Stk38, Egr2, Crlf2, Foxo6, Hbs1l, Gtf2b, Ppp1r1b, Cnih2, Mapk1ip1l, Efna1, Zmat3, Arrb2, Uhmk1, Kdg4, Bbof1, Cept1, Gbp7,
Rfng, Gja4, Asah1, Prmt3, Rtp4, Plcg1, Zfp777, Git1, Med10, Ap5z1, Ndrg3, Mark3, Ilf3, Ppil1, Ttc27, Usp45, Mplkip, Bbc3, Msantd2, Nphp1, Gramd1b, Mars1, E2f8, Pnn, Lat2,
Rnf34, Usp16, Bfar, Ablim1, Zfp975, Aldh1a3, Csgalnact1, Arl3, Rab11fip4, Cabyr, Skic3, Igkv12-46, Plgrkt, M1ap, Chac1, Islr2, Faf2, Gfpt1, Gfi1b, Carm1, Phf13, Thbd, Pot1b, Psenen, Pcnx4,
Paox, Ttll13, Fam98c, Per1, Kctd21, Kif20a, Micos10, Tmem185a, Or5an1b, Kif19a, Ing2, Pde4c, Efemp2, Tbc1d19, Cdkn2aip, Taf4, Fam169a, Acad9, Mrps12, F13a1, Cd47, Ube2a, Or5af1, Rundc1, Arfgap3,
Zfp184, Mycl, Gca, Chid1, Metap2, Tmem39a, Stx1b, Gab3, Fam167b, Lipe, Nup43, Tex9, Cemip, Ikzf5, St3gal2, Ovca2, Cnr2, Insm1, Hacd2, Cand2, Pacsin3, Or10d4b, Nup205, Atp6v1e1, Trappc3,
Pus3, Plxnb1, Zfp868, Gnai3, Rhbdf1, Ifi209, Dnai2, Ap1s3, Mapk7, St13, Lyst, Dpysl2, Iglj3p, Twnk, Larp4b, Parp12, Zfp882, Pex10, Prps2, Sowahc, Ankrd16, Nit1, Tango2, Dym, Zbtb21,
Parp2, Gnpnat1, Trim23, Hilpda, Crnkl1, Tbkbp1, Ezr, Gm10382, Arc, Hrh2, Rps2, Szrd1, Eloc, Adra1d, Rab28, Dhrs13, Txnrd3, Cers6, Cnnm2, Ndrg4, Taf9, Api5, Camkv, Pagr1a, Dnm2,
Srcap, Mrps9, Nabp1, Mrps30, Cdon, Foxm1, Tmem106a, Tpmt, Tesc, Ccdc77, Dhrs7, Map3k3, Wdr41, Thbs4, Phldb1, Klf7, Mrpl27, Gm10392, Setmar, Itgb2, Gjd2, Mta3, Arx, Tert, Copb1,
Gm10642, Agbl3, Vav1, D8Ertd738e, Myo7a, Myorg, Kin, Reep5, Chmp2b, Wdr43, Dock3, Sirt6, Pcdh9, Tti1, Zfp369, Katnb1, Isyna1, Shtn1, Uhrf2, Radil, Zfp839, Irak2, Mtss1, Commd10, Rnf13,
Lcn8, Tmtc4, Sla2, Copa, Iars1, Smtn, H2ac6, Prdm15, Susd3, Rps6ka3, Aurkaip1, Cdk18, Kbtbd4, Kcp, Qtrt2, Syn3, Dcaf12, Ak2, G6pc3, Ppm1j, Sstr2, Cep290, Ccnd2, Rhobtb1, Tm9sf1,
Cry1, Nxph1, Trip13, Coq10b, Zfp606, Eps8, Tspan11, Pdik1l, Rprml, Rps6kb2, Soat1, Pdss1, Adsl, Zfp953, Trim34a, Gprin3, Lsr, Top3b, Gcnt1, Bahcc1, Ptpn20, Chchd4, Hdhd2, Garre1, Utp15,
Dennd4a, Slc38a7, Gnb1, Dhtkd1, Dnajc3, Ypel5, Btbd10, Ptp4a3, Prr15, Cyp2u1, Smc6, Lamp1, Hcfc1r1, Psmd2, Mrps33, Tsen15, Fmnl3, Cplx3, Ecm1, Rnf40, Ipo7, Rpl34, Parn, Mtbp, Mier1,
Haghl, Otp, Map3k6, 2810021J22Rik, Ercc6l, Rabac1, Zfp764l1, Mterf4, Gpr45, Bod1, Tesk1, Garnl3, Zfp207, Wiz, Ccdc126, Rab3gap2, Pgbd5, Sf3a3, Atxn7l2, Unc13d, Lipt1, Mob1b, Mcm3, Cep120, Birc3,
Ddx31, Ppp1r26, Ccser2, Ap1s2, Rassf7, Mkln1, Ctdspl2, Calhm2, Spty2d1, Shc3, Bnc2, Gnb2, Rsrc1, Plch2, Vps25, Rnf216, Lrrc1, Dusp19, Ahctf1, Cntrob, Rnf113a1, Pear1, Misp3, Ifit1bl1, Paip1,
Tbc1d2, Col17a1, Cd81, Tmem25, Arrdc2, Pycard, Lsp1, Pde4b, Flacc1, Lrrc75a, Gpr155, Sra1, Washc2, Rab21, Pskh1, Gga1, Ift70a2, Ep400, Ppp2r2a, C2cd4c, Gtf2h1, Flnb, Rgs14, Scarb1, Zbtb11,
Odc1, Kcnj1, Atp7a, Pmm2, Hap1, Psd3, Rnd3, Kctd3, Zfp51, Ccdc93, Mbtd1, Card6, Rom1, Arhgef1, Sik1, Lingo3, Relt, Neurog1, D930048N14Rik, Ccdc137, Eef2, Dcxr, Wrnip1, Ttc41, Ca9,
Dolpp1, Cops2, Cct6b, Tmem97, Pdk3, Gm26566, Tnfaip8l3, Idh3b, Pnkd, Fimp1, Gm21954, Sim2, Samd8, Mrpl32, Hhat, Cdt1, Zfp605, Mfsd6, Snd1, 9130230L23Rik, Peli3, Bahd1, Pih1d2, Prkar1b, Mef2a,
Asxl1, Cyp2w1, Mrgbp, Sec31b, Tmem60, Mllt3, Bcl2l11, Rbbp9, Greb1, Bag5, Fnbp1, Ryk, Siral2, Ramac, Actl6a, Dync1h1, Pomgnt1, Ciapin1, Lhfpl5, 1600014C23Rik, Cyth2, Zfp384, Fah, Fam234b, Or13a28,
Slc25a13, Dync2li1, Rsph14, Ppp4r4, Npffr1, Ccdc57, Kcnj16, Slamf6, Atp13a1, Tmem101, Pkp4, C130032M10Rik, Trim30d, Yju2b, Axin1, Stx2, B9d1, Igkv19-93, Bnip2, Azin1, Atf6, Trbv31, Zpbp, Frat1, Dhfr,
Cacul1, Vps4b, Tada2a, Ndufc2, Eefsec, Btd, Zdhhc17, Tsku, Scrt2, Adk, Tomm20, Fdx2, Gatd3a, Slc60a2a, Phf3, Smarcd1, Fam131b, Gemin6, Fermt1, Gchfr, Msh3, Bbs1, Arrdc3, Cab39l, Peg3,
Psen1, Sh2d3c, Zfp322a, Thumpd3, Sdhaf3, Slc25a53, Pa2g4, Ptpra, Lrp11, Rplp1, Syt2, Lrrc28, Sfi1, Mob3b, Ubap1, Ctxn3, Cox5a, Rbm41, Rack1, Fpgs, Oprd1, Snai2, Idh1, Phc3, Tax1bp1,
Zfp277, Orc3, Carhsp1, Kcmf1, Gnai2, Nxpe3, Trim30a, Rnf145, Cryz, H2ac13, Pomk, Myof, Sfxn2, Igll1, Tmem26, Pgpep1l, Il6, Pim3, Rab18, Klf13, Idh3g, Tcf23, Htr1d, Ints14, Tbca,
Ppp2ca, Kat6a, Gsdmd, Zbtb9, Drc10, Rpp30, Aup1, Adamts7, Adgrg1, Setd5, Rsph9, Foxj1, Aifm1, Msn, Khsrp, Prx, Dennd5b, Spag6, Gbp8, Lmtk3, Tank, Ciao3, Cgas, Zscan22, Gpr146,
Spock2, Gid4, Phf2, Actr3, Oas1a, Ubn1, Gngt2, Il2rb, Hps3, Phf23, Elf5, Chmp1a, Cryl1, Zfp292, Capn1, Chp1, Slc35a5, Rab26, Lamb1, Prodh2, Mthfd2, Gm13889, Tspan17, Psip1, Plppr2,
Lpin1, Dcbld2, Cenpt, Ajuba, Tmem170, Shox2, 4930519P11Rik, Prnd, Akna, Igkv11-125, Atp5pf, Ubtd2, Satl1, Aanat, Kif1b, Bcl3, Cmpk1, Dnah5, Naa15, Acp2, Sfrp2, Fbxo40, Rasgrp2, Cyp2a12, Cideb,
Iglj3, Siae, Cd74, Ankrd10, Rac1, Wscd1, Foxn3, Rfesd, Pot1a, Atp5if1, Adar, Nacc1, Fhod1, Rapgef3, Cers2, Gm11168, Cdh15, Pnp, Septin6, Commd7, Psat1, Vamp3, Coro1b, Prss36, Ccdc50,
Setd2, Twist1, Mast2, Hoxc10, Zdhhc5, Rhof, Gch1, Ak6, Dlst, Map3k20, Sec13, Dido1, Tgif1, Abraxas2, Fbxo33, Hectd3, Elovl2, Dus2, Gm43720, Dbnl, Ccnd1, Pla2g15, Mrps21, Zfp667, Igkv3-1,
Ddx60, Plk1, Stom, Ttc21a, Cped1, Zfp825, Lrrc46, Igkv1-135, Gtf2a2, Dux, Dna2, Sstr4, Armc3, Bcl9l, Hyal3, Riox2, Prkacb, Tirap, Usp4, Cdr2, Abca6, Kdm4b, Me2, Zdhhc24, Tmcc2,
Ppp1r27, Igkv3-5, Ehmt2, Acadsb, Zfp516, Pign, Snrnp48, Stk4, Tmem158, Alkbh2, B230217C12Rik, Akirin1, Vps50, Exoc6b, Srebf1, Ak4, Zkscan1, Ttc17, Ttc8, Dnajc13, Xpo1, Tab2, Ubfd1, Lima1, Borcs7,
Tubb5, Ess2, Izumo1r, Xylt1, Gem, Zfp758, Pde10a, Adrb2, Mrpl28, Cnpy1, Ccdc18, Tbl3, Naip2, Wnt5b, Dynlrb1, Tbc1d1, Poldip2, Bhlhe40, Csnk1e, Cysltr2, Cyb561d2, Cib1, Ctso, Pmpca, Plppr3,
Dact3, Matr3, Eed, 1810010H24Rik, Pank3, Lratd2, Hnrnpul2, Plpp6, Plekhg1, Rwdd2b, Rars1, Efna3, Ift172, Ube4b, Cfap184, Lamp2, Kansl2, Dnal1, Snai1, Insig2, Cox4i2, Rhov, Ctsl, Gpalpp1, Ap1g2,
Gcc1, Entpd7, Timm23, Armc2, Lonp2, Oxld1, Rab2b, Crhr2, Yae1d1, Bckdhb, Gprasp1, Creb3l3, Lrrc59, Actn3, Lats2, Faah, Nudt16l1, Trpm2, Pdia6, Cyth4, Maml1, Cttnbp2nl, Lrch3, Heca, Rabgap1l,
Ggnbp1, Zkscan5, Tmem176b, Arih2, Mx2, Camk2a, Pik3ip1, Prickle3, Mad2l2, Susd6, Erfe, Kctd20, Myo1c, Unc119, Ogfod1, Agl, Ddhd2, Tcf3, Limk1, Lsm12, Anks1, 4933424G06Rik, Pask, Btg2, Ncf2,
Fry, Wif1, Slc7a9, Tgfb1, Mms22l, Ccdc167, Trim3, Gm3739, Tmem230, Sltm, M6pr, Socs1, Tacc1, Fbxw17, Zdhhc6, Fchsd2, Ulk4, Acsl4, Ghdc, Mrpl58, Nt5e, Hsp90ab1, Nr5a2, Gpr176, Txnl1
